# regulation of B cell differentiation

Organism: Homo sapiens
Source: Gene Ontology annotations
Aspect: biological process
Evidence codes: IDA direct assay; IEA electronic annotation; ISS sequence or structural similarity

Any process that modulates the frequency, rate or extent of B cell differentiation.

Genes annotated directly (9):
- TLR9 (toll like receptor 9): involved in, IDA PMID:23857366
- IKZF3 (IKAROS family zinc finger 3): involved in, ISS; IEA
- ZFP36L2 (ZFP36 like 2 zinc finger CCCH-type): involved in, ISS; IEA
- SLAMF8 (SLAM family member 8): involved in, ISS PMID:11313408
- FCRL3 (Fc receptor like 3): involved in, IDA PMID:23857366
- IL4I1 (interleukin 4 induced 1): involved in, ISS
- ZFP36L1 (ZFP36 like 1 zinc finger CCCH-type): involved in, ISS; IEA
- NFAM1 (NFAT activating protein with ITAM motif 1): involved in, IEA
- MIR17HG (miR-17-92a-1 cluster host gene): acts upstream of, ISS

Further genes annotated to more specific terms (17):
BTK, CD27, CR1, DDRGK1, ID2, IL10, IL2, INHA, INHBA, INPP5D, MMP14, NCKAP1L, PCID2, SFRP1, SPI1, SYK, XBP1

Identifier: GO:0045577
Synonyms: regulation of B lymphocyte differentiation; regulation of B-cell differentiation; regulation of B-lymphocyte differentiation
Parent terms: is a regulation of lymphocyte differentiation; is a regulation of B cell activation
Regulates: regulates B cell differentiation
Child terms with annotated genes: negative regulation of B cell differentiation (5); positive regulation of B cell differentiation (12); regulation of plasma cell differentiation (5)
